mitochondrial L-ornithine transmembrane transport
Drosophila melanogaster, Gene Ontology annotations

The process in which L-ornithine is transported across a mitochondrial membrane, into or out of the mitochondrion.

Identifier: GO:1990575
Parent terms: is a L-ornithine transmembrane transport; is a mitochondrial transmembrane transport
Aspect: biological process
Evidence codes: IBA biological aspect of ancestor; ISS sequence or structural similarity

Genes annotated directly (3):
- CG1628 (uncharacterized protein): involved in, ISS; IBA
- CG4995 (uncharacterized protein): involved in, IBA
- CG5646 (uncharacterized protein): involved in, IBA
